Organism: Xenopus laevis
Source: Gene Ontology annotations
Aspect: biological process
Evidence codes: ISS sequence or structural similarity

Genes annotated directly (2):
- cnep1r1.S (CTD nuclear envelope phosphatase 1 regulatory subunit 1 S homeolog): acts upstream of or within, ISS
- ctdnep1.L (CTD nuclear envelope phosphatase 1 L homeolog): acts upstream of or within, ISS

GO term: positive regulation of triglyceride biosynthetic process
Any process that increases the rate, frequency, or extent of triglyceride biosynthesis. Triglyceride biosynthesis is the collection of chemical reactions and pathways resulting in the formation of triglyceride, any triester of glycerol.
Identifier: GO:0010867
Synonyms: positive regulation of triacylglycerol biosynthetic process
Parent terms: is a regulation of triglyceride biosynthetic process; is a positive regulation of lipid biosynthetic process; is a positive regulation of triglyceride metabolic process
Regulates: positively regulates triglyceride biosynthetic process
